Organism: Homo sapiens
Source: DISEASES (Jensen lab), knowledge channel; confidence from 1 to 5

Genes annotated directly (1):
- TAF1 (TATA-box binding protein associated factor 1): confidence 5, MedlinePlus

Term: focal dystonia
A dystonia that is localized to a specific part of the body.
Identifier: DOID:0050836
Synonyms: focal dystonias; focal dystonia, task-specific; FTSD; Musician's Dystonia; occupational cramp; occupational dystonia
Parent terms: is a dystonia
Child terms with annotated genes: X-linked dystonia-parkinsonism (1)
